PAX2 (paired box 2)
Homo sapiens, ChEA3 tissue library, retina

Content: genes co-expressed with the factor in samples of this tissue

Co-expressed genes (300):
HAVCR1, SHH, HOXD10, PDZK1IP1, HNF1B, TIMD4, MRPL42P6, KLRC2, ICAM1, PAX8, CLDN1, H2AB3, SLC48A1, DRC10, CXCL1, TNF, PLEK2, RP11-391L3.5, ITGB3, SLCO4A1, HOXD11, HORMAD1, IRAK2, HMGB2P1, CCL20,
RP11-429A20.2, RP11-182I10.1, NFU1P2, RP13-492C18.2, CD40, ZNF587P1, KLRC3, RP11-758B24.1, RAB3D, IL17C, CXCL2, RBM22P3, AIMP1P2, AC013410.1, SERBP1P4, TNFSF18, RP6-191P20.3, AKR1B1, EIF3FP1, AADACL2, RP5-1049G16.4, YBX1P8, KLRC4, NCOA3, ADGRG6,
FDX1P1, CH507-9B2.1, OR2A7, CLIP2, RAPGEF3, RP11-231N9.1, AC013444.1, RP11-686G8.1, PLAU, HELZ2, NDUFA9P1, COXFA4L3, TINAGL1, RP11-365D23.4, AC007919.19, TSPAN18, AL356585.1, AL356585.2, RBPMSLP, TNFAIP2, RP11-164H5.1, LRRN4, HAS3, HMSD, EREG,
ARHGEF34P, LAMB3, DUXAP8, DNAJB6, RPL23AP2, TGFA, CTD-2331H12.8, AC013467.1, ME2P1, TEX13B, AC013410.2, RARRES2P6, CCNJP2, NLRP3P1, COX6CP1, RP11-467P22.5, IER3, DUXAP9, HOXD9, RP13-492C18.1, LAT2, UGT2B7, CPSF1P1, CDC42P1, RP11-613E4.5,
NEURL3, SLC16A5, RP11-248E9.7, SECTM1, RELB, EFNA1, TCL1B, MYEOV, RP11-129B9.2, WNT7B, RP11-312P21.2, AC002075.3, CATSPERZ, KLRC4-KLRK1, CARS1P2, PRKAG2, RBM17P2, FGD6, SERPINA6, SFN, ECE1, CRIP1, RPS4XP10, RP1-308E4.1, IL6,
CTA-313A17.2, FAM133CP, OR2AT2P, PISD, GNL3L, CDCP1, RP11-403I13.10, ARHGEF5, SFTPA1, ENTPD2, ICOSLG, RP11-1029M24.4, RBMX2P2, SUCNR1, RP11-191L9.5, DFFA, ERBB3, NPM1P50, C3, SFTPA2, HIGD1AP6, RPS5P2, HOXD8, USP31, IFITM9P,
RP11-182I10.2, OSMR, GPRC5D, PADI2, RP4-597J3.1, LAMC2, NDUFB10P2, RP5-1174J21.2, NDUFA3P1, RP4-620E11.4, ACTL11P, CTD-2535L24.2, TYMP, RPS6KA1, ADAT1, GCNT7, RP11-1029F8.1, BLACE, MICAL3, RP11-87N3.6, RP11-303G3.6, OR2AT4, MOB3A, ANKRD20A11P, KIRREL1,
JAK1, EGFR, HMGN1P17, CBS, RP11-292B8.2, ZFP64, PDHA1P1, RP13-644M16.5, GAPDHP49, ARHGAP8, RP11-356I18.1, ASLP1, NFAT5, RP1-168P16.3, BIRC3, NUGGC, ABTB2, B4GALNT3, GALNS, FRMD8, CDH16, RP11-864N7.2, LL22NC03-88E1.17, PSORS1C2, CASR,
BUD31P2, MTND1P32, AC083855.5, RBM17P1, AL109923.1, TINAG, HSPE1P26, GDF15, CLDN11, RIGI, NUAK2, AQP7P1, RP5-1173P7.1, ARRB1, RP11-829H16.5, PRSS22, RP11-161H23.10, TP73, RP11-314N13.10, FERMT1, BAIAP2L1, HOXC9, IFNAR2, RAB19, RP11-274J7.3,
RP11-466H18.1, DENND3, DOCK4, LTB, CD37, RP13-39P12.2, RP11-812I20.2, ATP6V0E1P1, EBI3, SPMAP2, SPDYE17, LRP5L, COX6B1P3, RP11-22B10.3, GRB7, APOOP1, CT45A3, AC003080.4, RPS3P1, AL589743.1, DROSHA, RP11-479F13.1, ITCH, RNF213, GAPDHP39,
PM20D1, NF1P2, RP11-451F14.1, TRANK1, C1QTNF8, CDC25B, RP3-323B6.1, SHC1, HTR1DP1, ARHGEF35, CMIP, TARS1, HIGD1AP16, MTMR12, ARHGEF16, TRIML2, ZNFX1, TPT1P13, AK3P5, RPL7P57, RP5-1041C10.3, RP11-423E7.1, TMEM40, CYBA, FLNB,
CLDN4, AC012066.1, MKLN1, SLCO2B1, BTF3P6, TUBB8B, PIP5KL1, RHOF, AC016549.1, ZC3H12A, RBM17P3, FDPSP3, DRC4, WDR59, RPL36AP33, TNIP1, VWDE, LINC00328-2P, PABPC1L, APOBEC3D, RPL31P58, RP11-384L8.2, BOLL, NFKBIA, RP11-487E1.2
